Organism: Homo sapiens
Source: DisGeNET, all sources
Class: Pathologic Function

Score 0.3 or more (13):
ADA, ADCYAP1, ADRB1, AGT, BDKRB2, CAT, IL1B, KNG1, LIPC, NOS2, PTGS2, TAC1, ADIPOQ

Disease: Venous Engorgement
UMLS: C0042484
